negative regulation of B cell apoptotic process
Homo sapiens, Gene Ontology annotations

Any process that stops, prevents, or reduces the frequency, rate, or extent of B cell apoptotic process.

Identifier: GO:0002903
Synonyms: down regulation of B cell apoptosis; down-regulation of B cell apoptosis; downregulation of B cell apoptosis
Parent terms: is a regulation of B cell apoptotic process; is a negative regulation of lymphocyte apoptotic process
Regulates: negatively regulates B cell apoptotic process
Child terms with annotated genes: negative regulation of mature B cell apoptotic process (3)
Aspect: biological process
Evidence codes: IDA direct assay; IEA electronic annotation; IMP mutant phenotype; ISS sequence or structural similarity; NAS non-traceable author statement

Genes annotated directly (8):
- AURKB (aurora kinase B): involved in, IDA PMID:20959462
- IL2 (interleukin 2): acts upstream of or within, IDA PMID:9184696
- IRS2 (insulin receptor substrate 2): involved in, ISS; IEA
- FOXP1 (forkhead box P1): involved in, IDA PMID:25267198
- BCL6 (BCL6 transcription repressor): involved in, NAS PMID:15577913
- ORMDL3 (ORMDL sphingolipid biosynthesis regulator 3): acts upstream of or within, IMP PMID:28747345
- NOC2L (NOC2 like nucleolar associated transcriptional repressor): involved in, IMP PMID:20959462
- MIR17HG (miR-17-92a-1 cluster host gene): acts upstream of, ISS (occurs in late embryo; occurs in liver; occurs in prime adult stage; occurs in bone marrow; part of pre-B cell differentiation)

Further genes annotated to more specific terms (3):
MIF, CD74, BCL10
